neurofilament
Mus musculus, Gene Ontology annotations

A type of intermediate filament found in the core of neuronal axons. Neurofilaments are heteropolymers composed of three type IV polypeptides: NF-L, NF-M, and NF-H (for low, middle, and high molecular weight). Neurofilaments are responsible for the radial growth of an axon and determine axonal diameter.

Identifier: GO:0005883
Synonyms: type IV intermediate filament
Parent terms: is a intermediate filament; part of cytoplasm
Aspect: cellular component
Evidence codes: IBA biological aspect of ancestor; IDA direct assay; IEA electronic annotation; ISO sequence orthology

Genes annotated directly (13):
- Dyrk1a (dual-specificity tyrosine phosphorylation regulated kinase 1a): colocalizes with, ISO
- Cldn11 (claudin 11): located in, ISO
- Pcp4 (Purkinje cell protein 4): located in, ISO
- Prph (peripherin): located in, IDA (part of neural crest derived neuron; part of gut) PMID:10221457
- Htr2a (5-hydroxytryptamine (serotonin) receptor 2A): located in, ISO; IEA
- Nefm (neurofilament, medium polypeptide): located in, IDA (part of neural crest derived neuron; part of gut) PMID:10221457; IDA (part of motor neuron) PMID:10482234; IDA (part of retinal ganglion cell; part of optic chiasma) PMID:12971893; IDA PMID:15248193; 1 more
- Dmd (dystrophin, muscular dystrophy): located in, ISO; IEA
- Nefl (neurofilament, light polypeptide): located in, IDA (part of neural crest derived neuron; part of gut) PMID:10221457; IDA PMID:15242779; IDA (part of peripheral nervous system neuron; part of tongue) PMID:8821035; ISO; 1 more
- Nrp1 (neuropilin 1): located in, IDA (part of peripheral nerve) PMID:15814794
- Shank2 (SH3 and multiple ankyrin repeat domains 2): colocalizes with, IDA PMID:19299912 | part of, IDA PMID:19299912
- Ldlrap1 (low density lipoprotein receptor adaptor protein 1): located in, IDA PMID:17727637
- Nefh (neurofilament, heavy polypeptide): is active in, IBA | located in, IDA (part of neural crest derived neuron; part of gut) PMID:10221457; IDA PMID:15248193; IDA PMID:20176735
- Ina (internexin neuronal intermediate filament protein, alpha): located in, IDA (part of neural crest derived neuron; part of gut) PMID:10221457
